Gene set: Ross River virus nsP3 protein
Species: Homo sapiens
Database: Enrichr library Virus-Host PPI P-HIPSTer 2020
Set type: human proteins that interact, or are predicted to interact, with a virus or viral protein
Resource: http://phipster.org/

Genes (14):
AHCY, ARHGEF4, BAG3, GRB2, SFN, SRC, STAT1, STAT3, YWHAB, YWHAE, YWHAG, YWHAH, YWHAQ, YWHAZ
